GO term: uroporphyrinogen decarboxylase activity
Species: Escherichia coli K-12
Database: Gene Ontology annotations
Description: Catalysis of the reaction: uroporphyrinogen-III = coproporphyrinogen + 4 CO2.
Identifier: GO:0004853
Parent terms: is a carboxy-lyase activity
Aspect: molecular function
Evidence codes: IBA biological aspect of ancestor; IEA electronic annotation; IMP mutant phenotype

Genes annotated directly (1):
- hemE (uroporphyrinogen decarboxylase): enables, IMP PMID:1104578; IMP PMID:7849561; IEA; IBA
